# PC(dm16:0/dm16:0)

Organism: Homo sapiens
Source: Harmonizome dataset HMDB Metabolites of Enzymes
Set type: metabolite
Association: protein-metabolite associations by manual literature curation
Measurement: association by literature curation

Genes (44):
ATP10A, ATP10B, ATP10D, ATP11A, ATP11B, ATP11C, ATP8A1, ATP8A2, ATP8B1, ATP8B2, ATP8B3, ATP8B4, ATP9A, CEPT1, CHPT1, LCAT, LPCAT1, LPCAT2, LPCAT3, LRAT, PCTP, PLA2G10, PLA2G12A, PLA2G1B, PLA2G2A,
PLA2G2C, PLA2G2D, PLA2G2E, PLA2G2F, PLA2G3, PLA2G4A, PLA2G5, PLD1, PLD2, PLD3, PLD4, PLSCR1, PLSCR2, PLSCR3, PLSCR4, PLSCR5, PLTP, SGMS1, SGMS2

Link: http://www.hmdb.ca/metabolites/HMDB11232
